# Pantothenate and CoA Biosynthesis

Organism: Mus musculus
Source: SMPDB, Enrichment Map gene sets
Note: members projected from human orthologs

Genes (6):
- Ppcs (phosphopantothenoylcysteine synthetase)
- Vnn1 (vanin 1)
- Pank1 (pantothenate kinase 1)
- Coasy (Coenzyme A synthase)
- Ppcdc (phosphopantothenoylcysteine decarboxylase)
- Enpp1 (ectonucleotide pyrophosphatase/phosphodiesterase 1)

Identifier: SMP0000027
